GO0002821 positive regulation of adaptive immune response
Mus musculus, miEAA, miRWalk GO mature

microRNAs (7):
- mmu-miR-9-5p
- mmu-miR-34a-5p
- mmu-miR-93-5p
- mmu-miR-449a-5p
- mmu-miR-195a-5p
- mmu-miR-7b-5p
- mmu-miR-199a-5p
